Set: embryonic skeletal system development (GO:0048706)
Species: Danio rerio
Database: FishEnrichr library GO Biological Process GeneRIF Predicted zscore
Set type: genes predicted for the term from their co-expression with genes already linked to it

Genes (86):
esco2, ncapd2, nog2, sfrp5, utp25, ccne1, ryk, fbl, ttk, med24, ncaph, smo, hdac1, dkc1, pak4, selenoh, fzd7a, fgfr1a, panx1a, boc, ddx39ab, smarca4a, sae1, id1, prpf8,
gdf3, caprin2, ajuba, plrg1, ccnd1, egr2b, s1pr1, ctnnb2, lpar2b, sox11b, uhrf1, etv4, ssrp1a, nanos1, tor1, epb41l5, wdr18, dvl2, aurka, chd8, yap1, wls, pou5f3, dtl, rasl11b,
cdk2, gspt1l, unga, metap2b, cad, gpc4, wnt3, ctnna1, epcam, pard6gb, elavl1a, prmt6, avd, hcfc1a, racgap1, snu13b, ctcf, sall4, vangl2, nolc1, snai1a, tjp3, pcna, sass6, smad5,
rac1a, nucleolin, ror2, cdc25b, slc43a1a, prim1, wnt2, cnot8, ddx27, cdt1, sox19a
